cell wall
Homo sapiens, Harmonizome dataset COMPARTMENTS Curated Protein Localization Evidence Scores

The rigid or semi-rigid envelope lying outside the cell membrane of plant, fungal, most prokaryotic cells and some protozoan parasites, maintaining their shape and protecting them from osmotic lysis. In plants it is made of cellulose and, often, lignin; in fungi it is composed largely of polysaccharides; in bacteria it is composed of peptidoglycan; in protozoan parasites such as Giardia species, it's made of carbohydrates and proteins. (Gene Ontology, GO_0005618)

Set type: cellular component
Association: protein-cellular component associations by integrating evidence from manual literature curation
Measurement: association by literature curation

Genes (1):
CAMP
